# NONMMUG026908

Organism: Mus musculus
Source: miEAA, NPInter mature

microRNAs (17):
- mmu-miR-219a-5p
- mmu-miR-25-3p
- mmu-miR-32-5p
- mmu-miR-33-5p
- mmu-miR-340-5p
- mmu-miR-344d-3p
- mmu-miR-344e-3p
- mmu-miR-363-3p
- mmu-miR-367-3p
- mmu-miR-376c-3p
- mmu-miR-379-5p
- mmu-miR-381-3p
- mmu-miR-410-3p
- mmu-miR-411-3p
- mmu-miR-539-3p
- mmu-miR-92a-3p
- mmu-miR-92b-3p
